HMDB Metabolites of Enzymes
Organism: Homo sapiens
Source: Harmonizome
Biomolecular interactions between metabolites and proteins, such as processing enzymes, curated from literature

Dichlorphenamide: CA1, CA2, CA4, CA7, CYP2C9
Homovanillin: ALDH1A3, ALDH3A1, ALDH3B1, ALDH3B2, MAOA, MAOB
Fosamprenavir: CYP3A4
Topaquinone: AOC2, AOC3
  An alpha-amino acid that is alanine substituted at position 3 by a 4-hydroxy-3,6-dioxocyclohexa-1,4-dien-1-yl group. (Chemical Entities of Biological Interest Ontology, CHEBI_36077)
Dexrazoxane: TOP2A, TOP2B
  A razoxane that has formula C11H16N4O4. (Chemical Entities of Biological Interest Ontology, CHEBI_50223)
Dantron: CYP1A2
Octadecanol: AGPS, AWAT1, AWAT2, FAR1, FAR2
Pterin: MTR
Galactitol: AKR1B1, AKR1B10
  An optically inactive hexitol having meso-configuration. (Chemical Entities of Biological Interest Ontology, CHEBI_16813)
Gestodene: CYP3A5, CYP3A7
Indolepyruvate: IL4I1
Ephedrine: ACHE, ADRA1A, BCHE, SLC18A2, SLC6A2
  A phenethylamine alkaloid that is 2-phenylethanamine substituted by a methyl group at the amino nitrogen and a methyl and a hydroxy group at position 2 and 1 respectively. (Chemical Entities of Biological Interest Ontology, CHEBI_15407)
Octanal: ALDH1A2
  A fatty aldehyde formally arising from reduction of the carboxy group of caprylic acid (octanoic acid). (Chemical Entities of Biological Interest Ontology, CHEBI_17935)
Formylanthranilic acid: AFMID, KYNU
Protoanemonin: CMBL
  A butenolide that has formula C5H4O2. (Chemical Entities of Biological Interest Ontology, CHEBI_28906)
Stachyose: GLA
  A tetrasaccharide consisting of sucrose having an alpha-D-galactosyl-(1->6)-alpha-D-galactosyl moiety attached at the 6-position of the glucose. (Chemical Entities of Biological Interest Ontology, CHEBI_17164)
Isomaltose: SI
  A glycosylglucose consisting of two D-glucopyranose units connected by an alpha-(1->6)-linkage. (Chemical Entities of Biological Interest Ontology, CHEBI_28189)
2,3-Butanediol: VKORC1
L-Sorbose: SORD
  The L enantiomer of sorbose, a ketone-containing hexose (a six-carbon monosaccharide). (Chemical Entities of Biological Interest Ontology, CHEBI_17266)
24-Hydroxycholesterol: CYP46A1
  A 24-hydroxy steroid that has formula C27H46O2. (Chemical Entities of Biological Interest Ontology, CHEBI_50515)
Avenasterol: DHCR24, DHCR7
27-Hydroxycholesterol: CYP27A1, CYP7A1, CYP7B1
Fluorine: CMBL
  A monoatomic fluorine that has formula F. (Chemical Entities of Biological Interest Ontology, CHEBI_30239)
Homocitric acid: ACO1, ACO2
  A tricarboxylic acid that has formula C7H10O7. (Chemical Entities of Biological Interest Ontology, CHEBI_17852)
Oxoadipic acid: AADAT, DLD, OGDH, OGDHL
25-Hydroxycholesterol: CH25H, CYP7B1, OSBP
  A 25-hydroxy steroid that has formula C27H46O2. (Chemical Entities of Biological Interest Ontology, CHEBI_42977)
N-Methyltryptamine: INMT
  A tryptamine alkaloid that has formula C11H14N2. (Chemical Entities of Biological Interest Ontology, CHEBI_28136)
20alpha-Hydroxycholesterol: CYP11A1, CYP17A1
Hydroxypropionic acid: HIBCH
1-Hydroxypyrene: HEMK1, METTL2B, METTL6, BUD23
  A pyrene that has formula C16H10O. (Chemical Entities of Biological Interest Ontology, CHEBI_34093)
